Gene set: LEPR
Species: Homo sapiens
Database: Harmonizome dataset Pathway Commons Protein-Protein Interactions
Description: leptin receptor. The protein encoded by this gene belongs to the gp130 family of cytokine receptors that are known to stimulate gene transcription via activation of cytosolic STAT proteins. This protein is a receptor for leptin (an adipocyte-specific hormone that regulates body weight), and is involved in the regulation of fat metabolism, as well as in a novel hematopoietic pathway that is required for normal lymphopoiesis. Mutations in this gene have been associated with obesity and pituitary dysfunction. Alternatively spliced transcript variants encoding different isoforms have been described for this gene. It is noteworthy that this gene and LEPROT gene (GeneID:54741) share the same promoter and the first 2 exons, however, encode distinct proteins (PMID:9207021).[provided by RefSeq, Nov 2010] (NCBI Entrez Gene Database, 3953)
Link: http://www.ncbi.nlm.nih.gov/gene/3953
Set type: interacting protein
Association: protein-protein associations from low-throughput or high-throughput protein-protein interaction data
Measurement: association by data aggregation

Genes (27):
CLU, LEPROT, RNF41, LEP, STAT5A, JAK2, SNX1, PIN1, PTPRJ, UBA52, SNX2, GRB2, DGKZ, PTPN1, PTPRC, SOCS3, SNX6, SNX4, PTPN11, STAT5B, APOD, FBXO6, CSNK2B, XRN1, STAT3,
HNF4A, JAK3
